Organism: Caenorhabditis elegans
Source: Gene Ontology annotations
Aspect: biological process
Evidence codes: IBA biological aspect of ancestor; IEA electronic annotation

Genes annotated directly (1):
- pccb-1 (Propionyl-CoA carboxylase beta chain, mitochondrial): involved in, IEA

Genes annotated directly: involved in, IBA (13):
- faah-1
- C37H5.13 (Acetyltransferase;Acyl-coenzyme A thioesterase 8;RRM_2 domain-containing protein)
- faah-6 (Amidase domain-containing protein)
- faah-3 (Amidase domain-containing protein)
- C17C3.1 (Acyl-coenzyme A thioesterase 8)
- C17C3.3 (Acyl-coenzyme A thioesterase 8)
- faah-4 (Monoglyceride lipase faah-4)
- faah-5 (Amidase domain-containing protein)
- faah-2
- Y87G2A.2 (Acyl-coenzyme A thioesterase 8)
- lpin-1 (LNS2/PITP domain-containing protein)
- F25E2.3 (Acyl-CoA thioesterase II)
- D2021.4 (Acyl-CoA thioesterase-like C-terminal domain-containing protein;HotDog ACOT-type domain-containing protein)

Further genes annotated to more specific terms (58):
- C32E8.9 (Ethylmalonyl-CoA decarboxylase)
- acox-1.3 (Acyl-coenzyme A oxidase acox-1.3)
- acdh-8 (medium-chain acyl-CoA dehydrogenase)
- F58A6.1 (Delta(3,5)-Delta(2,4)-dienoyl-CoA isomerase, mitochondrial)
- dhs-28 (Ketoreductase domain-containing protein)
- acaa-2 (3-ketoacyl-CoA thiolase, mitochondrial)
- nhr-10 (Nuclear hormone receptor family member nhr-10)
- decr-1.3 (putative 2,4-dienoyl-CoA reductase 3)
- decr-1.2 (putative 2,4-dienoyl-CoA reductase decr-1.2)
- abhd-3.1 (AB hydrolase-1 domain-containing protein)
- ech-7 (putative enoyl-CoA hydratase, mitochondrial)
- C37E2.2 (FAR-17a/AIG1-like protein)
- C37E2.3 (FAR-17a/AIG1-like protein)
- pmp-3 (ATP-binding cassette sub-family D member 4)
- nhr-68 (NR LBD domain-containing protein;Nuclear hormone receptor family member nhr-68)
- pmp-5 (ABC transmembrane type-1 domain-containing protein;ABC transporter domain-containing protein)
- etfb-1 (Electron transfer flavoprotein subunit beta)
- pmp-2 (Peroxisomal Membrane Protein related)
- ech-1.1 (Trifunctional enzyme subunit alpha, mitochondrial)
- acdh-5 (medium-chain acyl-CoA dehydrogenase)
- maoc-1 (MaoC-like domain-containing protein)
- hacl-1 (2-hydroxyacyl-CoA lyase)
- ZK550.6 (putative phytanoyl-CoA dioxygenase)
- T26C12.1 (2-hydroxyacyl-CoA lyase 2)
- acds-10 (Acyl-CoA dehydrogenase family member 11)
- ech-5 (Enoyl-CoA hydratase, mitochondrial)
- decr-1.1 (putative oxidoreductase F53C11.3)
- etfa-1 (putative electron transfer flavoprotein subunit alpha, mitochondrial)
- ech-8 (Enoyl-CoA Hydratase)
- hacd-1 (3-hydroxyacyl-CoA dehydrogenase)
- ech-4 (Delta(3),Delta(2)-enoyl-CoA isomerase)
- phyh-1 (phytanoyl-CoA dioxygenase)
- abhd-3.2 (AB hydrolase-1 domain-containing protein;Protein abhd-3.2)
- acox-1.6 (Acyl-coenzyme A oxidase)
- acdh-10 (putative medium-chain specific acyl-CoA dehydrogenase 10, mitochondrial)
- C37E2.10 (FAR-17a/AIG1-like protein)
- cpt-1 (carnitine O-palmitoyltransferase)
- acdh-7 (Medium-chain specific acyl-CoA dehydrogenase, mitochondrial)
- pmp-4 (ABC transporter domain-containing protein)
- hadb-1 (putative 3-ketoacyl-CoA thiolase)
- ech-1.2 (Trifunctional enzyme subunit alpha, mitochondrial)
- acdh-6 (putative acyl-CoA dehydrogenase 6)
- B0272.4 (enoyl-CoA hydratase/isomerase family protein)
- F42G2.7 (Phytanoyl-CoA dioxygenase;phytanoyl-CoA dioxygenase)
- acox-1.2 (Acyl-coenzyme A oxidase acox-1.2)
- acox-1.4 (Acyl-coenzyme A oxidase acox-1.4)
- acox-3 (Acyl-coenzyme A oxidase acox-3)
- pmp-1 (ABC transporter domain-containing protein)
- B0272.3 (putative 3-hydroxyacyl-CoA dehydrogenase B0272.3)
- cpt-2 (Calponin-homology (CH) domain-containing protein;Choline/carnitine acyltransferase domain-containing protein)
- ech-6 (putative enoyl-CoA hydratase, mitochondrial)
- Y25C1A.13 (Delta(3,5)-Delta(2,4)-dienoyl-CoA isomerase, mitochondrial)
- cTel55X.1 (Androgen-induced gene 1 protein;FAR-17a/AIG1-like protein)
- acox-1.1 (Acyl-coenzyme A oxidase acox-1.1)
- ech-9 (Enoyl-CoA Hydratase)
- F54D5.7 (putative glutaryl-CoA dehydrogenase, mitochondrial)
- F54C8.1 (putative 3-hydroxyacyl-CoA dehydrogenase F54C8.1)
- acox-1.5 (putative acyl-coenzyme A oxidase acox-1.5)

GO term: fatty acid catabolic process
The chemical reactions and pathways resulting in the breakdown of a fatty acid, any of the aliphatic monocarboxylic acids that can be liberated by hydrolysis from naturally occurring fats and oils. Fatty acids are predominantly straight-chain acids of 4 to 24 carbon atoms, which may be saturated or unsaturated; branched fatty acids and hydroxy fatty acids also occur, and very long chain acids of over 30 carbons are found in waxes.
Identifier: GO:0009062
Synonyms: fatty acid breakdown; fatty acid catabolism; fatty acid degradation
Parent terms: is a fatty acid metabolic process; is a lipid catabolic process; is a monocarboxylic acid catabolic process
Child terms with annotated genes: fatty acid alpha-oxidation (5); fatty acid beta-oxidation (45); short-chain fatty acid catabolic process (2); long-chain fatty acid catabolic process (4); very long-chain fatty acid catabolic process (5); medium-chain fatty acid catabolic process (5)
